Organism: Mus musculus
Source: Gene Ontology annotations
Aspect: molecular function
Evidence codes: IBA biological aspect of ancestor; IDA direct assay; IEA electronic annotation; ISO sequence orthology

Genes annotated directly (1):
- Ate1 (arginyltransferase 1): enables, IDA PMID:16002466; IDA PMID:25369936; IEA; IBA; 1 more

GO term: arginyl-tRNA--protein transferase activity
Catalysis of the reaction: an N-terminal L-alpha-aminoacyl-[protein] + L-arginyl-tRNA(Arg) = H+ + N-terminal L-arginyl-L-amino acid-[protein] + tRNA(Arg).
Identifier: GO:0004057
Synonyms: arginyl-tRNA protein transferase activity
Parent terms: is a aminoacyltransferase activity; is a catalytic activity, acting on a protein; is a catalytic activity, acting on a tRNA
